# contractures, pterygia, and spondylocarpotarsal fusion syndrome

Organism: Homo sapiens
Source: DISEASES (Jensen lab), knowledge channel; confidence from 1 to 5

A syndrome that is characterized by permanently bent fingers, short stature, rocker-bottom or club feet, joints that are bent in a fixed position, union or webbing of the skin between the fingers, and/or webbing of the neck, inside bend of the elbows, back of the knees and armpits.

Genes annotated directly: confidence 5, MedlinePlus (4):
CHRND, RAPSN, CHRNA1, CHRNG

Identifier: DOID:0080110
Synonyms: Contractures, Pterygia, and Spondylocarpotarsal Fusion Syndromes; Escobar syndrome; EVMPS; familial pterygium syndrome; multiple pterygium syndrome; multiple pterygium syndrome, Escobar type
Parent terms: is a dysostosis; is a syndrome; is a malignant hyperthermia; is a Skin Abnormalities; is a Contracture; is a Multiple Abnormalities
